positive regulation of cell killing
Mus musculus, miEAA, miRPathDB GO Biological process mature

microRNAs (19):
mmu-miR-493-3p, mmu-miR-3058-5p, mmu-miR-328-3p, mmu-miR-673-3p, mmu-miR-486b-5p, mmu-miR-3077-3p, mmu-miR-486a-5p, mmu-miR-1968-5p, mmu-miR-3475-3p, mmu-miR-1224-5p, mmu-miR-331-3p, mmu-miR-5133, mmu-miR-1960, mmu-miR-3074-1-3p, mmu-miR-409-3p, mmu-miR-335-5p, mmu-miR-378a-3p, mmu-miR-291b-5p, mmu-miR-291a-5p
